Curated Gene Ontology annotations of one organism
Evidence codes: EXP inferred from experiment; ISS sequence or structural similarity

ATP hydrolysis activity (molecular function, GO:0016887)
- rep (Replicase polyprotein 1ab): enables, ISS

cysteine-type deubiquitinase activity (molecular function, GO:0004843)
- rep: enables, ISS

host cell cytoplasm (cellular component, GO:0030430)
- rep: located in, EXP PMID:20850164; located in, ISS

host cell endoplasmic reticulum (cellular component, GO:0044165)
- rep: located in, ISS

host cell membrane (cellular component, GO:0033644)
- rep: located in, ISS

host cell nucleus (cellular component, GO:0042025)
- rep: located in, EXP PMID:20850164; located in, ISS

host cell plasma membrane (cellular component, GO:0020002)
- P0DJZ5 (Structural protein ORF5a): located in, EXP PMID:21307222

Organism: PRRSV VR2332
